Organism: Bos taurus
Source: Gene Ontology annotations
Aspect: biological process
Evidence codes: IBA biological aspect of ancestor; ISS sequence or structural similarity

Genes annotated directly (1):
- MTPN (myotrophin): involved in, ISS; IBA

Further genes annotated to more specific terms (1):
- CRACD

GO term: regulation of barbed-end actin filament capping
Any process that modulates the frequency, rate or extent of barbed-end actin filament capping.
Identifier: GO:2000812
Synonyms: regulation of barbed-end actin capping activity; regulation of barbed-end F-actin capping activity; regulation of plus-end actin filament capping activity; regulation of plus-end F-actin capping activity
Parent terms: is a regulation of actin filament polymerization; is a regulation of actin filament depolymerization
Regulates: regulates barbed-end actin filament capping
Child terms with annotated genes: negative regulation of barbed-end actin filament capping (1)
